Phenotype: Inverted CD4:CD8 ratio
Species: Homo sapiens
Database: Human Phenotype Ontology gene annotations
Description: CD4:CD8 ratio less than 1, measured either as proportion of total CD3+ T cells, or in absolute numbers per microliter. These are usually measured within the TCR alpha/beta positive population. Normally there are relatively more CD4+ than CD8+ T cells.
Identifier: HP:0033222
Synonyms: Decreased CD4:CD8 ratio; Inverted CD4/CD8 ratio
Parent terms: is a Abnormal CD4:CD8 ratio

Genes with this phenotype in their diseases (15):
- MAGT1 (magnesium transporter 1): X-linked immunodeficiency with magnesium defect, Epstein-Barr virus infection and neoplasia (OMIM:300853, 4/4)
- IL2RA (interleukin 2 receptor subunit alpha): immunodeficiency due to CD25 deficiency (OMIM:606367, 1/1)
- DEF6 (DEF6 guanine nucleotide exchange factor): immunodeficiency 87 and autoimmunity (OMIM:619573, 3/4)
- CD40LG (CD40 ligand): hyper-IgM syndrome type 1 (OMIM:308230, 1/1)
- GATA2 (GATA binding protein 2): deafness-lymphedema-leukemia syndrome (OMIM:614038, 4/14)
- AP3B1 (adaptor related protein complex 3 subunit beta 1): Hermansky-Pudlak syndrome 2 (OMIM:608233, 1/1)
- CASP8 (caspase 8): autoimmune lymphoproliferative syndrome type 2B (OMIM:607271, 2/2)
- CTPS1 (CTP synthase 1): combined immunodeficiency due to CTPS1 deficiency (OMIM:615897, 2/5)
- RFXAP (regulatory factor X associated protein): MHC class II deficiency 4 (OMIM:620817, 3/3)
- IKZF2 (IKAROS family zinc finger 2): immunodysregulation with variable immunodeficiency and autoimmunity (OMIM:621233, 1/1)
- MAN2B2 (mannosidase alpha class 2B member 2): Congenital disorder of glycosylation, type 1EE (OMIM:621140, 1/1)
- WAS (WASP actin nucleation promoting factor): X-linked severe congenital neutropenia (OMIM:300299, 6/6)
- ITPR3 (inositol 1,4,5-trisphosphate receptor type 3): immunodeficiency 133 (OMIM:621254, 1/1)
- UNC119 (unc-119 lipid binding chaperone): idiopathic CD4 lymphocytopenia (OMIM:615518, 2/3)
- IL2RB (interleukin 2 receptor subunit beta): immunodeficiency 63 with lymphoproliferation and autoimmunity (OMIM:618495, 1/2)
